Gene set: NRK IDG kinase ARCHS4 coexpression
Species: Homo sapiens
Database: Enrichr library ARCHS4 IDG Coexp
Set type: genes whose expression correlates most with the named gene across public RNA-seq samples
Resource: http://amp.pharm.mssm.edu/archs4

Genes (299):
AC004386.4 AC004893.10 AC016577.1 AFAP1L1 AGTR2 ALDOC AMHR2 ANKRD26P1 ANO4 AP000349.1 AP000349.2 ARHGAP12 ARHGAP20 ARHGAP26 ARHGAP36 ARHGAP5 ARHGEF33 ASH2L ATG9B ATL2 ATP1B4 ATP2C1 AVPI1 BEND4 BMPR2
BTBD8 BZW2 CA8 CACNA1G CACNA2D2 CALB1 CALML6 CAPN6 CASQ2 CAV3 CCDC117 CCM2L CCSER2 CDC16 CDH15 CENPVL1 CEP76 CEP85L CES5A CES5AP1 CGNL1 CH507-9B2.9 CHRNA3 CHRND CHRNG
CITED1 CLCN5 CLUL1 CNTN3 CNTNAP3P1 COL14A1 COL15A1 COL16A1 COL21A1 COL3A1 COL5A1 COL6A6 COPS2 CR848007.2 CRTC3 CTSV CYP11A1 CYP19A1 CYP2T1P DAG1 DAZL DCAF8L2 DDX43 DGKH DHH
DMD DMRT1 DNAJB5 DNAJC27 DNER DPF3 DUX4L34 DUX4L37 DUX4L9 DYNLL1 ERVFRD-1 ERVV-1 ERVV-2 FAM162B FATE1 FBN1 FBN3 FBXL7 FBXO45 FHOD3 FLNC FNDC1 FREM2 FYTTD1 GABRA1
GALC GALNT18 GATA4 GATA5 GATA6 GATM GIP GLDC GMFB GNG13 GOLGA5 GPHA2 GPR63 GRID2 GRIK1 GRM1 GS1-21A4.2 GTF2F2 GTF2IP4 HERC5 HMGB3P4 HMGB3P9 HORMAD1 HSFY3P HSPB2-C11orf52
HTR5A IL11RA IL17B IL1RAP IL1RAPL2 INHA INPP5A ISM2 ITGA9 ITPR1 JAM2 JCAD KANK4 KCNAB1 KCNIP4 KCTD12 KCTD8 KERA KLHDC8A KLHL20 KLHL41 KY LAMA2 LAMB1 LRRC75B
LUZP4 LVRN MAFF MAGEC3 MAGED1 MAMSTR MATN2 MATR3 MBTPS2 MEST METTL21C MIER3 MKRN1 MROH8 MTREX MTX3 MYH3 MYH8 MYL1 MYL11 MYL5 MYOM1 MYOM3 NANOG NANOS3
NCKAP1 NDUFS1 NOSTRIN NUDT11 NYNRIN OBSL1 OGN OLFML1 OLFML2A OPN3 OTUD4 PAPPA PCP2 PCP4 PDPN PDZRN3 PEG3 PIP5K1B PLAC1 PLEKHA7 PLEKHH2 PLPPR4 PNMA8A POU2AF3 POU5F1
PPP4R4 PRC1 PRKAR2B PRKCG PRKG1 PRRT1 PRSS35 PSEN2 PSG6 PTCHD3P1 PTPRM PTPRR PVALB RAB10 RASA1 RASL12 REEP6 REPS1 RNF215 RP11-126O22.1 RP11-141O19.1 RP11-195B21.3 RP11-324H7.1 RP11-364B14.3 RP11-366M4.11
RP11-404O13.4 RP11-446H18.1 RP11-488L18.3 RP11-766F14.2 RP5-1056L3.3 RPL12P44 RTL1 RYK SELENOW SERPINA5 SERPINF1 SESN1 SGCD SIRT4 SLC1A6 SLC24A2 SLC2A14 SLC41A3 SLC52A3 SMPDL3B SMTNL2 SNCG SPG7 SPIN1 SPINK6
SPRR2F SRL SVEP1 TCEA3 TEAD4 TECPR2 TFCP2 THBS4 THEM4 TIGD2 TJP1 TLN2 TMEM123 TMEM245 TMEM41A TNMD TNNT3 TPBGL TPM2 TPT1P1 TPTE TRIM50 TRIM74 TRPC3 TRPC5OS
TSLIG3A TSN TSPAN9 TTN TWSG1 UNC45B USP28 UST VN1R87P VPS54 WASHC2A WEE1 WNT6 WT1 WWC2 XAGE2 ZBTB2 ZDHHC8BP ZFAND5 ZFYVE1 ZMYM3 ZNF705D ZNF705G ZNF772
